Organism: Mus musculus
Source: miEAA, miRTarBase mature

microRNAs (3):
mmu-miR-1969 mmu-miR-3473c mmu-miR-5124a

microRNA set: Tradd
